Compounds and their targets, DrugCentral
Organism: Laodelphax striatella

carbaryl: Acetylcholinesterase (ace2; pIC50 7.32; enzyme)
